Organism: Drosophila melanogaster
Source: FlyEnrichr library GO Biological Process 2018
Set type: genes annotated to a Gene Ontology biological process

Genes (19):
Apc, Apc2, arm, Axn, ck, CrebA, fz, fz2, l(2)gl, lgs, pan, pygo, Sar1, Sec13, Sec23, sgg, SoxN, SrpRbeta, wg

Gene list: chitin-based larval cuticle pattern formation (GO:0035293)
